Organism: Caenorhabditis elegans
Source: WormBase phenotype annotations
Further genes annotated only to more specific terms: 465

Genes whose perturbation gives this phenotype (224):
- apb-1: (RNAi) WBPaper00038381
- apc-11: (allele) WBPaper00039858
- aps-1: (RNAi) WBPaper00038381
- B0041.9: (RNAi) WBPaper00036244; (RNAi) WBPaper00038381
- blmp-1: (allele) WB:WBVar00249587
- bud-13: (RNAi) WBPaper00038381
- bud-31: (RNAi) WBPaper00036244
- C11E4.6: (RNAi) WBPaper00038381
- C36B1.14: (RNAi) WBPaper00036244
- cap-1: (RNAi) WBPaper00038381
- car-1: (RNAi) WBPaper00026857
- ccdc-55: (allele) WBPaper00040713
- ccf-1: (RNAi) WBPaper00038381
- ccm-3: (RNAi) WBPaper00038381
- cdc-42: (RNAi) WBPaper00064401
- cdc-5L: (RNAi) WBPaper00036244
- cdk-1: (RNAi) WBPaper00038381; (RNAi) WBPaper00048780
- ced-9: (allele) WBPaper00040175
- chc-1: (RNAi) WBPaper00038381
- cnx-1: (allele) WBPaper00026928
- cogc-2: (RNAi) WBPaper00038381
- csn-5: (RNAi) WBPaper00005583
- cyb-3 (G2/mitotic-specific cyclin-B3): (RNAi) WBPaper00037682
- cyd-1: (allele) WBPaper00026839
- cyk-1: (RNAi) WBPaper00041258
- cyk-3: (RNAi) WBPaper00038381
- daf-9: (allele) WBPaper00040979
- dars-1: (RNAi) WBPaper00005486
- dbd-5: (RNAi) WBPaper00006039
- ddx-15: (RNAi) WBPaper00036244
- dhc-1: (RNAi) WBPaper00034764
- dss-1: (RNAi) WBPaper00031869
- dyn-1: (RNAi) WBPaper00038381
- E03H4.8: (RNAi) WBPaper00037682
- eef-1A.1: (RNAi) WBPaper00024625
- eef-1G: (RNAi) WBPaper00038381
- efl-1: (RNAi) WBPaper00031554
- efr-3: (RNAi) WBPaper00038381
- eftu-2: (RNAi) WBPaper00038381
- egg-1: (RNAi) WBPaper00038381
- eif-1: (RNAi) WBPaper00038381
- eif-4A3: (RNAi) WBPaper00036244
- emb-9: (RNAi) WBPaper00057139
- epi-1: (RNAi) WBPaper00032026
- erfa-1: (RNAi) WBPaper00038381
- erfa-3: (RNAi) WBPaper00038381
- erm-1: (RNAi) WBPaper00038381
- etc-1: (RNAi) WBPaper00038381
- etr-1: (RNAi) WBPaper00038381
- exoc-8 (Exocyst component Exo84 C-terminal domain-containing protein;PH domain-containing protein): (RNAi) WBPaper00038381
- exos-9: (RNAi) WBPaper00038381
- F29C6.1 (Glutaredoxin domain-containing protein;TCTP domain-containing protein): (RNAi) WBPaper00038381
- F37C12.14: (RNAi) WBPaper00036244
- F46A8.3: (RNAi) WBPaper00038381
- F54E7.11: (RNAi) WBPaper00038381
- F59C6.12: (RNAi) WBPaper00038381
- fdps-1: (RNAi) WBPaper00038381
- fem-3: (allele) WBPaper00000922
- figl-1: (RNAi) WBPaper00041090
- fkh-6: (RNAi) WBPaper00005730; (RNAi) WBPaper00038381
- fos-1: (RNAi) WBPaper00038381
- gale-1: (allele) WBPaper00045849
- gdi-1: (RNAi) WBPaper00036293
- glp-1: (allele) WBPaper00064401
- gls-1: (RNAi) WBPaper00033153
- gon-1: (RNAi) WBPaper00064401
- hars-1: (RNAi) WBPaper00038291
- hda-1: (allele) WB:WBVar00144307
- hil-4: (RNAi) WBPaper00005486
- hil-5: (RNAi) WBPaper00005486
- hlh-28: (RNAi) WBPaper00029063
- hlh-29: (RNAi) WBPaper00029063
- hmg-1.2: (allele) WBPaper00003453
- hmg-3: (RNAi) WBPaper00005486
- hnd-1: (RNAi) WBPaper00006002
- hrpr-1: (RNAi) WBPaper00038381
- hrpu-1: (RNAi) WBPaper00036244
- hsp-6: (RNAi) WBPaper00028954
- ima-3: (RNAi) WBPaper00038381
- ina-1: (RNAi) WBPaper00064401
- ints-6: (RNAi) WBPaper00028418
- isy-1: (RNAi) WBPaper00036244
- jmjd-3.1: (RNAi) WBPaper00041072
- kars-1 (Lysine--tRNA ligase): (RNAi) WBPaper00038381
- kgb-1: (allele) WBPaper00031869
- kin-19: (RNAi) WBPaper00038381
- lam-1: (RNAi) WBPaper00038381
- lam-2 (Laminin-like protein lam-2): (RNAi) WBPaper00038381; (RNAi) WBPaper00057139
- lars-1: (RNAi) WBPaper00038381
- let-381: (RNAi) WBPaper00005730
- let-40: (allele) WB:WBVar00089067
- let-70: (RNAi) WBPaper00024468; (RNAi) WBPaper00038381
- let-767: (RNAi) WBPaper00038381
- lin-14: (allele) WBPaper00001011
- lin-17: (allele) WBPaper00005832
- lin-27: (allele) WB:WBVar00000363
- lin-45: (RNAi) WBPaper00038381
- lmn-1: (RNAi) WBPaper00038381
- lpd-2: (RNAi) WBPaper00005486
- lsm-5: (RNAi) WBPaper00036244
- mab-19: (allele) WB:WBVar00000576
- mdt-18: (allele) WBPaper00002829
- mel-11: (allele) WBPaper00002726
- mett-10: (allele) WBPaper00034719
- mog-5: (RNAi) WBPaper00036244
- mpk-1: (RNAi) WBPaper00031318
- mrpl-45: (RNAi) WBPaper00031869
- mrpl-47: (RNAi) WBPaper00038381
- mrpl-9: (allele) WBPaper00028730
- mtr-4: (RNAi) WBPaper00036244
- mup-2: (RNAi) WBPaper00038381
- nck-1 (NCK (Non-Catalytic region of tyrosine Kinase) adaptor protein family): (allele) WBPaper00038275
- ndub-10 (NADH dehydrogenase): (RNAi) WBPaper00038381
- ned-8: (RNAi) WBPaper00038381
- npp-7: (RNAi) WBPaper00038381
- nsun-1: (RNAi) WBPaper00060738
- oma-1: (RNAi) WBPaper00028730
- orai-1: (RNAi) WBPaper00038381
- paa-1 (putative serine/threonine-protein phosphatase PP2A regulatory subunit): (RNAi) WBPaper00038381
- pab-1: (RNAi) WBPaper00038381
- pat-3: (RNAi) WBPaper00064401
- phb-1: (RNAi) WBPaper00006039
- phb-2: (RNAi) WBPaper00006039
- piga-1: (allele) WBPaper00040722
- pigb-1: (RNAi) WBPaper00038381
- pis-1 (PAX-interacting protein 1): (RNAi) WBPaper00041072
- polg-1: (RNAi) WBPaper00032530
- pop-1: (allele) WBPaper00005832; (RNAi) WBPaper00005116
- ppk-1: (RNAi) WBPaper00038381
- prg-1: (RNAi) WBPaper00003335
- prp-17: (RNAi) WBPaper00036244
- prp-19: (RNAi) WBPaper00038381
- prp-21: (RNAi) WBPaper00036244
- prp-31: (RNAi) WBPaper00036244
- prp-38: (RNAi) WBPaper00038381
- prp-9: (RNAi) WBPaper00036244
- R186.3: (RNAi) WBPaper00038381
- R186.8: (RNAi) WBPaper00038381
- rab-5: (RNAi) WBPaper00038381
- rab-6.2: (RNAi) WBPaper00038381
- rab-8: (RNAi) WBPaper00036404
- ran-2: (RNAi) WBPaper00038381
- rbmx-2: (RNAi) WBPaper00036244
- rbpl-1: (RNAi) WBPaper00029085
- rbx-1: (RNAi) WBPaper00038381; (RNAi) WBPaper00037867
- rme-2: (RNAi) WBPaper00038381
- rnf-121: (allele) WBPaper00040713
- rnp-2: (RNAi) WBPaper00036244
- rnr-2: (RNAi) WBPaper00038381
- rpb-11: (RNAi) WBPaper00038381
- rpb-2: (RNAi) WBPaper00038381
- rpb-3: (RNAi) WBPaper00036244
- rpb-5: (RNAi) WBPaper00036244
- rpl-23: (RNAi) WBPaper00038381
- rpl-4: (RNAi) WBPaper00036244; (RNAi) WBPaper00038381
- rpn-1: (RNAi) WBPaper00038381
- rpn-10: (allele) WBPaper00028730; (RNAi) WBPaper00028730
- rpn-2: (RNAi) WBPaper00038381
- rpn-3: (RNAi) WBPaper00038381
- rps-12: (RNAi) WBPaper00038381
- rps-2: (RNAi) WBPaper00036244
- rps-9: (RNAi) WBPaper00036244
- rrsr-1: (RNAi) WBPaper00038381
- rsp-5: (RNAi) WBPaper00004261
- rsp-6: (RNAi) WBPaper00004261
- set-16: (RNAi) WBPaper00041072
- sftb-1 (Splicing factor 3B subunit 1 domain-containing protein): (RNAi) WBPaper00038381
- skp-1: (RNAi) WBPaper00038381
- sluh-7: (RNAi) WBPaper00036244
- smc-4: (RNAi) WBPaper00037682
- smo-1: (RNAi) WBPaper00041090
- smr-1: (RNAi) WBPaper00036244
- sna-3: (RNAi) WBPaper00038381
- snr-4: (RNAi) WBPaper00038381
- snr-6: (RNAi) WBPaper00036244
- snr-7 (putative small nuclear ribonucleoprotein G): (RNAi) WBPaper00036244
- snu-23: (RNAi) WBPaper00036244
- sor-1: (RNAi) WBPaper00027128
- sos-1 (Son of sevenless homolog): (RNAi) WBPaper00004213
- spk-1: (RNAi) WBPaper00004476
- sptf-3: (RNAi) WBPaper00038381
- sqt-1: (RNAi) WBPaper00038381
- src-1: (RNAi) WBPaper00064401
- srf-4: (allele) WBPaper00001576
- srf-8: (allele) WBPaper00001576
- srf-9: (allele) WBPaper00001576
- srz-23: (RNAi) WBPaper00038381
- sun-1 (Sun domain-containing protein 1): (RNAi) WBPaper00034764
- sup-12: (allele) WB:WBVar00248713
- sur-2: (allele) WB:WBVar00088298; (allele) WB:WBVar00088301; (allele) WB:WBVar00088309; 1 more
- syf-1: (RNAi) WBPaper00038381
- syx-4: (RNAi) WBPaper00038381
- syx-5: (RNAi) WBPaper00038381
- szy-4: (RNAi) WBPaper00038381
- T11G6.5: (RNAi) WBPaper00038381
- tat-5: (RNAi) WBPaper00038381
- tba-1: (RNAi) WBPaper00038381
- tbg-1: (RNAi) WBPaper00004452
- tcer-1: (allele) WBPaper00049217; (RNAi) WBPaper00036244
- tcl-2: (allele) WBPaper00005832
- teg-4: (RNAi) WBPaper00038381
- tfg-1: (RNAi) WBPaper00038381
- thoc-2: (RNAi) WBPaper00005486
- tkr-3: (RNAi) WBPaper00038381
- tln-1: (RNAi) WBPaper00064401
- tra-1: (allele) WBPaper00000178; (allele) WB:WBVar00143741; (allele) WB:WBVar00144342
- tra-2 (Sex-determining transformer protein 2): (allele) WBPaper00000178
- tra-3 (Calpain-5): (allele) WBPaper00000178
- trpp-3: (RNAi) WBPaper00038381
- ttr-14: (RNAi) WBPaper00038381
- ufd-2: (RNAi) WBPaper00028730
- unc-112: (allele) WBPaper00059757
- unc-5: (RNAi) WBPaper00064401
- unc-52: (RNAi) WBPaper00064099
- utx-1: (RNAi) WBPaper00041072
- vab-3: (RNAi) WBPaper00064401
- vha-13: (RNAi) WBPaper00038381
- vha-19: (RNAi) WBPaper00038381
- W07E6.5: (RNAi) WBPaper00060738
- W10C8.17: (RNAi) WBPaper00005116
- wee-1.3: (RNAi) WBPaper00038381
- Y54G2A.15: (RNAi) WBPaper00038381
- yju-2: (RNAi) WBPaper00036244
- ykt-6: (RNAi) WBPaper00038381

Phenotype: gonad morphology variant
Variations in the form or composition of a specialized tissue of the reproductive tract that produces the male or female gametes compared to control (Wormatlas).
Identifier: WBPhenotype:0001355
Parent terms: is a reproductive system morphology variant; is a organ phenotype
Child terms with annotated genes: somatic gonad morphology variant (75); male gonad morphology variant (13); rudimentary gonad (10); rachis morphology variant (452); diakinesis region organization variant (36); diplotene region organization variant (205); pachytene region organization variant (278); gonad small (92); gonad degenerate (16); gonad vesiculated (218)
